NR1H4 (nuclear receptor subfamily 1 group H member 4)
Homo sapiens, ChEA3 tissue library, osteoblast

Content: genes co-expressed with the factor in samples of this tissue

Co-expressed genes (300):
OR6K6 RP11-321E2.2 GOLGA6L6 OR7G3 UNC93A NEU2 PRR30 RP11-223J15.2 GSX1 CT476828.21 CT476828.5 ZNF652P1 ZNF831 AC009299.4 CTD-2557P19.4 GABRP DEFB132 SGSM1 ROCK1P1 MUC3A RP11-432M8.2 RP11-432M8.5 MUC16 PCSK5 AC079355.1
USP17L11 GOLGA6L2 RP11-204E4.4 TAAR8 IQCF4P SIGLEC20P PGBP CPLX2 CRYGB RP11-688D15.2 LOXHD1 SRRM4 ABC7-481722F1.1 AC004006.2 AC005626.3 AC007568.1 AC011233.2 AC068831.12 AC079776.6 AC104843.4 AC105443.2 AC113618.2 AC134915.1 AC144838.3 AF003529.2
AF146191.8 AFM AL591704.9 AP000350.7 AP000648.6 APOBEC1 ACNATP BMI1P1 BNIP3P31 C1QBPP1 CABP2 CATSPER4 CEACAM4 CHEK2P3 CTA-150C2.20 CTBP2P1 CTC-360J11.6 CTC-447K7.1 CTC-457E21.7 CTC-499B15.1 CTD-2017D15.1 CTD-2151A2.3 CTD-2267G17.2 CTD-2355J17.2 CTHRC1P1
CUL4AP1 CYCSP44 DEFA4 DEFB121 DUX4L8 EIF5P2 ELK2AP ELL2P2 ELL2P3 FXYD6P2 GAPDHP26 MAS1LP2 GS1-164F24.1 GS1-388B5.6 GS1-466O4.2 GS1-594A7.5 GU182353.1 GZMOP HBBP1 HIGD1AP15 HINT2P1 H2BC1 H2BC2P HMGB1P15 HMGB1P32
HMGN2P21 HNRNPMP2 HOMER2P2 HSPA8P17 HSPE1P24 IGHEP1 IGHV1-24 IGHV3-20 IGHV3-36 IGHV3-71 IGHV4-61 IGHV7-27 IGHVII-44-2 IGHVII-60-1 IGHVIII-2-1 IGKV1D-16 IGKV2-18 IGKV2-19 IGKV2-38 IGKV2OR2-2 IGKV2OR2-7 IGKV2OR2-7D IGKV2OR2-8 IGKV3-31 IGKV3D-25
IGKV5-2 IGKV6D-41 IGLV2-11 IGLV3-13 IGLV3-30 IGLV3-31 IGLV7-35 KLK12 KRT128P KRT8P37 KRTAP10-13P KRTAP24-1 KRTAP5-14P KRTAP6-3 KRTAP9-2 KSR1P1 LIPT1P1 LL22NC03-48A11.14 LY6G6F LYZL4 MAGEB16 MARK2P13 MBD3L1 MTCO1P17 MTND2P23
NEFMP1 NIP7P1 NIPA2P2 NUP58P1 OBP2B OR10G2 OR10H4 OR13C8 OR13K1P OR1D5 OR1S1 OR2G1P OR2H1 OR2H5P OR4A46P OR4C1P OR4K16P OR51A9P OR51F3P OR52J1P OR5AN1 OR5G4P OR5M14P OR5T2 OR6C3
OR6C6 OR6C68 OR6P1 OR7G2 OR9G2P OR9G3P OR9I1 OR9K1P OR9R1P PABPC1P12 PCNAP4 PGBD4P6 PGLYRP3 PIGCP2 PLA2G12AP2 POLR2LP1 PSMB7P1 RAB28P2 RAET1M RD3L RNASE12 RP1-106C24.1 RP1-127L4.10 RP1-13D10.5 RP1-232L24.5
RP1-253B10.2 RP1-85D24.2 RP11-1082I11.2 RP11-118M12.2 RP11-1267H10.3 RP11-12D5.2 RP11-142C4.5 RP11-143N13.3 RP11-146P2.1 RP11-167P23.4 RP11-170L9.1 RP11-183E24.1 RP11-184C23.1 RP11-186O14.7 RP11-19N8.6 RP11-213N20.1 RP11-215H18.5 RP11-231E6.3 RP11-26H16.4 RP11-272G22.2 RP11-281B1.2 RP11-283C24.2 RP11-286H14.1 RP11-294C11.9 RP11-2P2.1
RP11-313H3.1 RP11-315O8.1 RP11-321E2.12 RP11-323C15.1 RP11-332G1.1 RP11-339A11.1 RP11-348M3.6 RP11-351N4.4 RP11-352B15.5 RP11-358N4.6 RP11-362A1.2 RP11-374I15.1 RP11-388E23.4 RP11-399D15.1 RP11-417P24.1 RP11-419L9.1 RP11-419M24.2 RP11-424E7.6 RP11-432M8.7 RP11-434J24.3 RP11-455J15.1 RP11-468N14.09 RP11-471G13.5 RP11-496D1.2 RP11-511I11.2
RP11-51C14.1 RP11-51I5.1 RP11-547L9.1 RP11-548K12.11 RP11-552J9.13 RP11-555K2.1 RP11-558F24.2 RP11-587P21.1 RP11-5A11.1 RP11-605P22.1 RP11-617O8.1 RP11-618I10.4 RP11-61K20.1 RP11-62L10.1 RP11-632K21.7 RP11-646E18.3 RP11-669M2.2 RP11-672F9.1 RP11-696N14.3 RP11-726G23.12 RP11-753E22.2 RP11-753E22.3 RP11-790I12.3 RP11-866E20.1 RP11-98E6.1
RP11-98H4.1 RP13-177J6.3 RP13-177J6.4 RP13-313G19.2 RP13-644M16.1 RP13-644M16.3 RP3-431P23.2 RP4-562D20.2 RP4-591B8.3 RP4-593A12.1 RP4-655C5.7 RP4-666O22.3 RP4-800O15.3 RP5-892F13.2 RPL18AP14 RPL21P24 RPL30P6 RPL7P40 RPS12P15 RTP5 SAGE3P SERBP1P4 SGO1P2 SLC20A1P3 SMCP
